CELF6 (Homo sapiens): relations recorded in MSigDB transcription factor motif sets

CELF6 has its expression controlled by CREB1; E4F1; FOXC1; FOXF2; FOXO1; FOXO4; GCM1; MAZ; PAX2; PAX4; SP1; TFCP2; TP53.